# GO0045202 synapse

Organism: Rattus norvegicus
Source: miEAA, miRWalk GO mature

microRNAs (14):
rno-miR-146a-5p, rno-miR-7a-5p, rno-miR-485-5p, rno-miR-199a-5p, rno-miR-128-3p, rno-miR-1-3p, rno-miR-327, rno-miR-29b-3p, rno-miR-132-3p, rno-miR-133a-3p, rno-miR-34a-5p, rno-miR-124-3p, rno-miR-23a-3p, rno-miR-181a-5p
